MARCH2
Homo sapiens, miEAA, NPInter mature

microRNAs (15):
hsa-miR-125a-3p, hsa-miR-764, hsa-miR-548d-3p, hsa-miR-550a-5p, hsa-miR-670-3p, hsa-miR-18a-3p, hsa-miR-10b-3p, hsa-miR-504-5p, hsa-miR-711, hsa-miR-484, hsa-miR-591, hsa-miR-10a-3p, hsa-miR-4319, hsa-miR-125b-1-3p, hsa-miR-4268
